Organism: Gallus gallus
Source: Gene Ontology annotations
Aspect: biological process
Evidence codes: IBA biological aspect of ancestor; IEA electronic annotation; IMP mutant phenotype

Genes annotated directly (2):
- MYO1A (myosin IA): involved in, IMP PMID:11208127
- USO1 (USO1 vesicle transport factor): involved in, IBA

Genes annotated directly: involved in, IEA (4):
VPS35 IGF1R RAB17 MFSD2A

Further genes annotated to more specific terms (6):
CLTC, LRP1, LRPAP1, PICALM, PIGR, RAB11A

GO term: transcytosis
The directed movement of endocytosed material through the cell and its exocytosis from the plasma membrane at the opposite side.
Identifier: GO:0045056
Parent terms: is a vesicle-mediated transport; is a multicellular organismal process
Child terms with annotated genes: immunoglobulin transcytosis in epithelial cells (2); amyloid-beta clearance by transcytosis (5)
